microRNA set: mmu05416 Viral myocarditis
Species: Mus musculus
Database: miEAA, miRWalk Pathways mature

microRNAs (31):
- mmu-miR-297a-5p
- mmu-miR-30e-5p
- mmu-miR-17-5p
- mmu-miR-301b-3p
- mmu-miR-122-5p
- mmu-miR-449a-5p
- mmu-miR-34c-5p
- mmu-miR-7b-5p
- mmu-miR-223-3p
- mmu-miR-425-5p
- mmu-miR-15a-5p
- mmu-miR-149-5p
- mmu-miR-124-3p
- mmu-miR-133a-3p
- mmu-miR-16-5p
- mmu-miR-103-3p
- mmu-miR-181b-5p
- mmu-miR-340-5p
- mmu-miR-758-3p
- mmu-miR-195a-5p
- mmu-let-7b-5p
- mmu-miR-503-5p
- mmu-miR-24-3p
- mmu-miR-1a-3p
- mmu-miR-107-3p
- mmu-miR-541-5p
- mmu-miR-136-5p
- mmu-miR-362-5p
- mmu-miR-34a-5p
- mmu-miR-324-3p
- mmu-miR-19b-3p
